fat associated bodies increased WBPhenotype:0001888
Caenorhabditis elegans, WormEnrichr library Phenotypes WormBase 2018

Set type: genes associated with a phenotype

Genes (24):
- acox-1.1 (Acyl-coenzyme A oxidase acox-1.1)
- acs-3 (Long-chain-fatty-acid--CoA ligase)
- cst-1 (Serine/threonine-protein kinase cst-1 37kDa subunit)
- cst-2 (Serine/threonine-protein kinase cst-1)
- ctl-1 (Catalase-2)
- ctl-2 (Peroxisomal catalase 1)
- ctl-3 (Catalase)
- daf-2 (Insulin-like receptor subunit beta;Protein kinase domain-containing protein;receptor protein-tyrosine kinase)
- daf-22 (Non-specific lipid-transfer protein-like 2)
- dhs-28 (Ketoreductase domain-containing protein)
- ech-8 (Enoyl-CoA Hydratase)
- F54C9.7 (uncharacterized protein)
- F54H5.11 (ncRNA)
- klf-3 (Kruppel-like factor 3)
- ltah-1.2 (Peptidase M1 leukotriene A4 hydrolase/aminopeptidase C-terminal domain-containing protein)
- lys-7 (Lysozyme-like protein 7)
- maoc-1 (MaoC-like domain-containing protein)
- paqr-2 (Adiponectin receptor protein)
- pept-1 (Peptide transporter family 1)
- pes-9 (Peptidase M20 dimerization domain-containing protein)
- pmt-1 (Phosphoethanolamine N-methyltransferase 1)
- prx-10 (Peroxisome biogenesis factor 10;Tryptophan--tRNA ligase, mitochondrial)
- sams-1 (putative S-adenosylmethionine synthase 1)
- sft-4 (Surfeit locus protein 4 homolog)
